Organism: Mus musculus
Source: PanglaoDB
Organ: Kidney
Germ layer: Mesoderm

Canonical markers (25):
- Tmem213 (transmembrane protein 213)
- Rhbg (Rh family B glycoprotein)
- Slc26a11 (solute carrier family 26, member 11)
- Foxi1 (forkhead box I1)
- Aqp6 (aquaporin 6)
- Atp6v1c2 (ATPase, H+ transporting, lysosomal V1 subunit C2)
- Jag1 (jagged 1)
- Fxyd2 (FXYD domain-containing ion transport regulator 2)
- Clcnkb (chloride channel, voltage-sensitive Kb)
- Ap1s3 (adaptor-related protein complex AP-1, sigma 3)
- Dmrt2 (doublesex and mab-3 related transcription factor 2)
- Slc26a4 (solute carrier family 26, member 4)
- Slc4a1 (solute carrier family 4 (anion exchanger), member 1)
- Atp6v0d2 (ATPase, H+ transporting, lysosomal V0 subunit D2)
- Egf (epidermal growth factor)
- Atp6v1b1 (ATPase, H+ transporting, lysosomal V1 subunit B1)
- Adgrf5 (adhesion G protein-coupled receptor F5)
- Slc4a8 (solute carrier family 4 (anion exchanger), member 8)
- Oxgr1 (oxoglutarate (alpha-ketoglutarate) receptor 1)
- Rhcg (Rh family C glycoprotein)
- Clcnka (chloride channel, voltage-sensitive Ka)
- P2ry14 (purinergic receptor P2Y, G-protein coupled, 14)
- Avpr1a (arginine vasopressin receptor 1A)
- Atp6v1g3 (ATPase, H+ transporting, lysosomal V1 subunit G3)
- Insrr (insulin receptor-related receptor)

Cell type: Intercalated cells
